Phenotype: antennal lobe glomerulus VM5v
Species: Drosophila melanogaster
Database: FlyBase phenotype annotations (phenotypic class, or the anatomical structure affected)
Description: VM5 glomerulus ventral to VM5d.
Identifier: FBbt:00007365
Synonyms: antennal lobe glomerulus VM5 ventral compartment; VM5v
Parent terms: is a antennal lobe glomerulus VM5; is a adult olfactory antennal lobe glomerulus

Genes whose perturbation gives this phenotype (1):
- nub (nubbin): nub<2> PMID:17220884
